Organism: Danio rerio
Source: Alliance of Genome Resources disease annotations
Evidence codes: IEA electronic annotation

Associated genes (1):
- tgfbi (transforming growth factor, beta-induced): implicated via orthology, IEA based on TGFBI (Hsa)

Disease: Thiel-Behnke corneal dystrophy
An epithelial-stromal TGFBI dystrophy that is characterized by recurrent erosions and honeycomb-shaped opacification located in the cornea, proteinaceous deposits in the anterior stroma and subepithelium, and progressive early vision loss, and has material basis in autosomal dominant inheritance of heterozygous mutation of transforming growth factor beta-induced gene located in chromosome 5q31.1, which encodes keratoepithelin. Abnormalities lead to increased protein deposition and disruption especially of Bowman's membrane of the cornea.
Identifier: DOID:0060455
Synonyms: anterior limiting membrane dystrophy type II; CDB2; CDTB; corneal dystrophy honeycomb-shaped; corneal dystrophy of Bowman layer, type II; corneal dystrophy of the Bowman layer, type 2
Parent terms: is a autosomal dominant disease; is a epithelial-stromal TGFBI dystrophy
